DNA (cytosine-5-)-methyltransferase activity
Bos taurus, Gene Ontology annotations

Catalysis of the reaction: a 2'-deoxycytidine in DNA + S-adenosyl-L-methionine = a 5-methyl-2'-deoxycytidine in DNA + H+ + S-adenosyl-L-homocysteine.

Identifier: GO:0003886
Parent terms: is a S-adenosylmethionine-dependent methyltransferase activity; is a DNA-methyltransferase activity
Aspect: molecular function
Evidence codes: IBA biological aspect of ancestor; IEA electronic annotation; ISS sequence or structural similarity

Genes annotated directly (3):
- DNMT3B (DNA methyltransferase 3 beta): enables, IEA
- DNMT3A (DNA methyltransferase 3 alpha): enables, IEA
- DNMT1 (DNA methyltransferase 1): enables, IEA; ISS; IBA
